Organism: Mus musculus
Source: miEAA, GO Annotations indirect mature

microRNAs (16):
- mmu-miR-466l-3p
- mmu-miR-298-5p
- mmu-miR-466e-3p
- mmu-miR-297b-3p
- mmu-miR-17-5p
- mmu-miR-466o-3p
- mmu-miR-466m-3p
- mmu-miR-466p-3p
- mmu-miR-466f-3p
- mmu-miR-466d-3p
- mmu-miR-466c-3p
- mmu-miR-466a-3p
- mmu-miR-1b-5p
- mmu-miR-466b-3p
- mmu-miR-503-5p
- mmu-miR-467g

microRNA set: pachytene (GO:0000239)
